Organism: Homo sapiens
Source: Harmonizome dataset Allen Brain Atlas Adult Human Brain Tissue Gene Expression Profiles
Set type: tissue
Association: gene-tissue associations by differential expression of gene across tissues
Measurement: gene expression by microarray

High expression (1643):
FRMPD1 CREBRF TM2D3 SLC10A1 ZC3H8 ADAMTS14 HCRT OR52E8 MYDGF LOC494141 TMED10P1 KCNIP1 TOMM20L LOC400553 DSCAM CRHBP BORCS8 PHF1 GDPD4 LINC00029 TEKTL1 ATXN3L FOXE3 SPIN4 TBX10
RBM22 TEDC2 ZNF860 MRPL30 PRR34 DDA1 VPS18 HCG9 GLOD4 PMCH SSB CASKIN2 TRIM49B TRIM61 ZNF319 DNAJC9 ESPL1 LMNB2 ATP1B4 INCA1 SAA2 RLIMP3 HELZ2 SPTY2D1 KRTAP13-1
ZAN TUBB8 OAS1 PIK3AP1 EIF3H PCYOX1 LINC01120 TTLL10 IFNA1 XIAP OR13C4 CD300LD-AS1 LINC00334 NOP58 RAB1A TOLLIP PRR13 PIGV ELOA3P PTGFRN LINC00574 GPRASP2 KLK4 DYTN HMGB3P24
PARP10 KBTBD6 F9 OGFOD1 KRTAP11-1 NUDT10 OR10A5 LOC728673 GRIN3B KRTAP4-11 SRP19 HEATR1 PTMS ACOT9 BOD1 OSTCP1 A2ML1 KCNJ5 DYNAP RWDD2A ZC2HC1A ZNF502 CALB2 PAM GSPT2
FGA IFNA16 KRABD4 FGF4 PNMA8A NPVF CR1 FAM9B GGNBP1 ZNF474 SLC22A1 CCDC166 NAP1L3 FAM163A FLJ45482 SIMC1 OR7A10 FLYWCH2 EVX1 IL18R1 ASB4 LOC100130256 SPRYD7 BET1 OR7G2
ZNF623 TRPM5 VWA7 GHRLOS G3BP2 SPAG4 HNRNPCL1 ARFIP1 ZNF746 OR4A15 RPUSD1 BEX5 BICC1 LOC100289060 ERO1A LOC400750 RTL9 SHBG FNDC3A ARFGAP2 MED19 CISH DDX6 ASIC3 B4GALT7
TEDAR GPHA2 UMAD1 GPALPP1 LIPN CGB1 AZI2 LRRC61 PPP2R5E FAM133A POLE2 TMEM119 UPRT LPIN3 CRLF2 LTBP2 CIRSR ST8SIA2 GLB1 PUM1 NBDY TAF1A FRMPD3 DMRTC1 HSPA13
ZNF2 RAN BEX1 MINPP1 DOLK RDH11 NOP14-AS1 FOXB1 CHRNB2 OSR2 ERAS KIAA1549 BTNL8 SLC26A11 EIF1AY STRN3 PFDN4 SETP10 SFXN2 HAS1 PIK3R5 SMTNL1 IRX5 TMED3 AMBP
CPZ DES GNG8 ACCSL KRTAP19-5 FYB2 DPEP3 FLJ11292 WASH7P SOX3 ATP13A5 EIF4BP3 SPINT3 HOXB7 SYCE1L HGSNAT ADAM8 FGF6 SCGB2B2 CARTPT LGALS7B NR2F2 RETN FAM193B TSPYL4
DCHS1 ANO2 TRIM15 CABP4 ZNF283 TPO GPR179 ZDHHC19 LENG9 LONP2 VPREB3 IFT74 PPM1F OTX1 HHLA2 ZNF512 SLC23A3 CREB3L1 CDRT4 CDC37L1 OR1S1 FOXE1 MRGPRD KRTAP10-11 TMPRSS3
ZNF665 LAMA1 NIPSNAP2 IMPACT PRDM13 EVPL PTGES APOL4 RNPS1 CYP4B1 FLJ37035 SGSM1 BMP3 ZC4H2 CXCL5 SHISA5 S100A5 TGIF2LY NOP56P2 OR3A1 HCG22 CHIA TAC1 KRTAP19-1 FCMR
CXCL6 RNF25 ZNF733P LOC100128364 IGSF1 ZNF728 P2RY8 AFF3 CIRBP-AS1 QPCT LOC728392 C17orf107 WBP11P1 SAA1 CLDN16 SCG2 ZFR2 TUBB4B ANKRD33 MYH7 SKP1 RADX COX6B2 RHBDD2 ZFP37
HOXC4 PRSS21 KRTAP23-1 TENT5A KRTAP10-2 PLOD1 ERICH6 TBC1D10A PEG10 PPP2R3B GOLGA8EP CMIP TRIM23 ZNF155 USP51 LOC79160 CHMP5 ACRBP HMX2 C2orf66 TBCA CCR7 IDH1 BMP2 ACOT12
CALCR NDUFC2 CAMLG GPATCH2L ZNF765 TMX3 ARF4 RFPL4A PSMA3 SLC39A5 XPO1 ECE2 PCGF5 DCST2 ZNF569 SERHL PRM2 OR10A4 PJA1 FUT6 ZNF737 HDC RHBDD3 CDC45 ZNF530
BUB3 ACTR2 SP5 C1QTNF12 ACKR2 NAT16 KLHL33 PRELID3A ZNF114 YIPF4 TMEM40 PTCRA NEB DIRAS3 COPE STAT5B KRTAP6-1 TP53RK CD8B TRO SLC30A6 IGKV1D-8 NFIL3 NACAD IGFN1
EVPLL P4HA2 MMGT1 RAMP2 MYO3A SPINT2 GRAMD1C OSTC UBR1 SMURF1 QRFPR SLC14A2 KRABD5 CHODL ACE2 PROKR1 PPP1R2 KLK3 LCE2D RNF185 PCSK1 UGT3A1 NTN3 ZNF43 LYZL1
KLK15 CFAP65 ERLEC1 TTC13 RBPJL ADGRF2P CHURC1 SPANXA2-OT1 IAPP LOC646517 PPP6R1 SLC4A1 GMIP CCL21 UBE2NL PA2G4 LOC100286895 FBXO36 OR10W1 DGKK IGFBP3 TCF7L1 CFC1 NEXMIF SAMTOR
HOXC11 PRRT4 CXXC4 ADRA2A CDK5R2 SLC1A5 TTC36 LCA5L CRLF3 LCE2A GPR15LG CCDC174 IL17A IFNA4 CTAGE6 DGCR2 LOC390705 TAAR5 FOXD2 DEFB115 SYT6 GHSR CSF3R GORASP2 ATXN3
HACD3 OSTM1 UCP3 SPIN2A NAA30 LRCH4 RSL24D1P11 SCRT2 LOC644794 ZNF626 TRIM63 ZNF225 ACER1 CHST13 OR5H1 ZNF962P SLC52A1 SPSB4 DUOXA2 FOXI1 ISM1 NLRC5 FPR2 PLCB2 H3C12
YME1L1 FGF21 ABRAXAS2 LTB4R DUOXA1 HAR1A RFX1 MUC5AC SPMIP5 SLC51B GSTP1 RNF207 KCTD21 ZNF37A SLC9A6 ACSM1 LOC155060 LLPH TMEM14EP ZNF614 LCE1C SIGIRR LYRM2 HELZ ADRB3
KRTAP26-1 ZBED10P LOC79999 UQCC3 CYP4F8 SLC7A4 LY9 SLC25A36 PPIL4 MAGEL2 CIMAP1D FAM181A LOC100288788 MPHOSPH6 UBA5 TMTC3 IFT52 TSPAN10 LOXL1 SLAMF7 PSME2 FBXL9P DDX3Y RAB38 EBPL
PWAR5 FAM216B SHOX BICRA FAM13B PGAP4 OR5F1 JMJD1C-AS1 FGFBP3 GPR45 G6PC1 PANX1 ALG1 NANOS1 ITGAD RFNG CMPK1 PRRX2 B3GALNT1 SCO2 SCN7A TACR2 NXNL1 TMED8 DDX24
INHBC LOC338667 KIF4A SLC35G4 RSPRY1 CD19 CNOT7 MMUT GABRQ ERO1B SURF4 MYL11 OXT FUBP1 LORICRIN LMBR1 BMP10 GABRR1 CKAP4 RAB9B DAP3 ZNF431 GHRH ARB2A FOXJ1
OR10H2 PAQR7 GOLT1B KLK12 C3AR1 WDR5 LOC100128164 KCNK6 PIGK ORMDL3 OR2AG2 HSDL1 KRTAP1-3 RUSC1-AS1 OR1F2P SCOC CSMD3 PLA2G12B ZNF285 GPX3 TAOK2 DCAF4 RAET1K SARDH BTBD19
LGALS14 NEUROG1 DHRS2 OR2L2 TRIM24 TRUB1 GOLGA8IP PPIB ASB18 B3GAT1-DT RPL39L OR2T4 DYRK4 GJD3 DBX1 LINC02901 DNAAF4 LINC01126 HCRTR1 MAP1S ZMYND12 ATP1B3 SIM1 EXOC3L2 HRH3
VWC2L MTMR11 RAPSN TBXA2R CABP2 SLC22A12 KRTAP10-5 STRAP PLA2G2D SLC36A2 TBX19 PYGO2 ZNF85 IFITM5 BAG4 PEG3 FBRSL1 FGFBP1 S1PR4 EMILIN3 PGAM4 SCML2 KRT86 CFAP161 NPR1
MARCHF10 CRIM1 RND3 SIGLEC6 ZCCHC17 HSPA5 RCCD1 RBM34 CDHR2 SHISAL2A PRF1 KCTD10 PATZ1 SMCO4 BIN3-IT1 NUCB2 ZNF322P1 KRT15 ZNF726 NPR3 SERPINF2 CT47A11 KRT6C NCBP2 N4BP2
RAB27B CISD1 CAGE1 RAPH1 PRKD1 TMEM263 ZCCHC12 OR51S1 EFNA4 TAS2R1 SLC2A13 DTD1 LOC284912 GPR12 SOX30 TMEM130 EFNB3 SLITRK3 FGGY RAB3C SDF2L1 STRA6 INS OSTCP2 SRP72
GPBAR1 USP27X USP24 GADD45A KDELR3 ZNF675 ENDOG GNS AIG1 CCL25 DIABLO LOC441666 GALR3 OPRD1 ZNG1A CIMIP2C FAM161A TUSC3 USP11 TFPI2 FAM47C GLIS3-AS1 RBAKDN PTPRN NRL
PIAS4 OR3A3 GOLPH3L SMARCA1 POLR1A PAGE1 ZNF853 TXNDC5 CR2 ASB10 LIM2 SPEM1 DHH SERPINI2 AMDHD2 MCCD1 BASP1 L3MBTL1 MAEA SPMIP8 ACTR10 PEX26 CRB3 APCDD1 GDF2
RGS13 VPREB1 ZNF479 BBS5 RNF215 ZFP41 BIRC7 CMAS ZBTB11-AS1 DNAJC10 MAOB IL2RB TMEM278 JRKL IDO1 KCNA6 TTC38 ITIH6 PSMD10 NGB AGPAT2 LOC100131582 UNC93B5 ARHGEF15 PHGR1
STAR CELF6 SSTR4 POLR1HASP DNAI4 GSTCD SNX7 CEBPE BAALC FBXO10 CCDC70 VPS9D1 TMEM179 ZSWIM8 FCRL5 FARSB LCE3B XK KRTAP10-6 CERS5 CLCN7 UBE2DNL LRRC24 ZNF99 LINC03042
GPR142 AP5S1 CTBP1 MAGEA6 TMEM14A MED12L LOC339059 AKR1B10P1 ADAM21 ZCCHC18 PPT1 SLC12A1 GTF2F2 PODN NEU2 HMGCL CCR9 POLR1F HCG18 LOC401127 TEX101 NFE2L1 SUSD1 EID3 ASPG
CELSR3 FOXP4 CFAP210 SRSF12 ULBP1 LOC100132306 KCNK5 KLF16 SMAD5-AS1 ARL1 TP53 CAPZA2 FGF8 B3GNT7 C19orf12 ARHGAP36 OR8U9 TLR10 SUPT20HL1 FAR2P1 PNPLA3 PANX3 PABPC1L2A SF3A2 UBAP1L
OR2A14 LRRC72 CCDC66 SULT1C2 CEP290 NANP AVP TAS2R50 PDYN FSCN2 SWT1 ADIG TRH C11orf16 GJB3 TOX3 LOC100289290 KRTAP4-1 CCDC28A NPBWR1 PRSS57 TAF1B LOC100287852 TRIM10 CRABP2
B3GALT6 EPHX3 PODXL2 LEPROTL1 EBP ZNF580 LOC339352 HCRTR2 NME3 CFAP206 MAPK15 PITX2 P3H2 AQP10 SERHL2 FOXN4 MAB21L3 NPLOC4 ZNF66 PRELID2 BAAT LHB RSL24D1 IGF1 CDKN3
WFDC8 FBXO15 SLC5A12 PLA2G4F DKK4 OR2Z1 TMPRSS2 TPT1P8 CACNA2D1 BEX3 ODF2L DUT HRH4 CLDN19 CFAP61 ZPR1 CHUK GLB1L2 HNF1A FGF13 WFDC10B LPAR2 STK32B DNAH14 C1orf226
CCDC14 CD7 TTTY13 LOC648987 OGFR NCR1 ZNF648 MYO7A AGMAT CRYZ SLC17A8 SLC39A12-AS1 UTF1 NEK4 LOC100128416 MXD3 SCGB3A1 FABP5 SENP6 KCNE2 KLHDC10 TCAF1 MLNR POR SVOPL
ZNF674 HES5 PPM1N GBA3 RAB2A ADGRD1 LOC392352 ZNF485 OR5M9 NAGS ZNF117 LOC643438 WNT7B LOC100131532 MYRF-AS1 F2RL2 PGAP1 OR6M1 CDKN1A LOC643387 CDNF SRP54 DSTNP3 SLC25A51P1 LYPD1
SBF1P1 DNAH3 TATDN2 TMEM100 FMO2 KRTAP17-1 OR10V1 TOX2 ZNF829 TTC19 SLC25A21 AIFM2 PGRMC1 EVI5 RPAP3 ZNF730 HSP90B1 BTN2A1 MUC3B SCN9A ZNF766 KCNK7 GPA33 PRR23A ZNF56P
OR2B2 DPRX FGF3 NCF4 SLC7A3 ZNF449 PSMA6 PRDM11 SMIM1 TMEM17 B4GALT2 GFRA1 SLC29A3 AURKB KRTAP8-1 CDK15 CEBPZ ZNF112 KRTAP10-7 GSC2 ST8SIA4 SCYL2 CAPNS2 ZNF280B KRTAP3-2
INPP5D GSTM2P1 NDUFAF2 HNF1B VWA5A KCNG2 EXOC3L1 LEFTY2 ZNF771 SYNRG GPR83 CCDC74B RCN2 GUCA2A CXCR3 ARID4A CHORDC1 MYL6 AKR1B10 CEP70 LONRF2 HSF2 OR6Q1 ASF1B MRPL42P5
NAA25 ABHD16B DCX MALL OSGIN2 ENTPD2 CCT6A2P CETN4P CCDC158 WFDC12 XRCC3 IL31 HMHB1 LACTB SCAF1 RASSF10 FOXR1 RORC NPHP1 C4BPB SMARCAD1 CD3E ANKRD55 TSPAN11 MUM1
GNG4 UBXN2A KRTAP20-3 NPHS2 ASB16-AS1 SLC22A25 CBY3 LINGO4 GABRG1 NXF2 TSPAN12 ARPC3P3 KRT9 FAM117B SAMD15 OR2A1 C20orf141 IFT140 CCDC170 AKNA NDN MYL7 PDCD4-AS1 QSOX1 ACTA1
PPM1K CD274 TOGARAM2 ABCA11P NIPAL1 ASCL5 H4C4 ISL1 TGFBR3 BAGE3 CHAC2 ZNF837 DNAJC19 HCFC1 EMILIN1 SPATA18 ANKFN1 TMEM44 OTUD1 ZFP90 GLG1 PNPLA5 CCL24 PRSS47P SPRR3
PSMD13 EPHA10 TAAR8 SPAG6 OR5C1 TMEM105 MGAT4C TSN SIX6 OR6T1 GCH1 TRIP13 AASDHPPT SLC38A6 MIR646HG RAB2B HSDL2-AS1 COMMD8 CLDN15 EMC7 SLC10A3 MYLK3 RD3 EIF1B MCFD2
BMPR2 ZNF275 RMDN1 DNAI1 UCN3 ZNF813 TNFSF14 IFI35 NDUFS5P7 CLDN6 SLC17A3 LPAR5 GPR31 LOC647030 PLCXD3 NMB MANEAL RHO CTRB2 DND1 HENMT1 TEAD1 GH2 SCARF2 LOC401777
CYP2B6 MCTP2 GSTM2 RNGTT TPM3P9 OR4D10 COX6A2 LOC389199 PSTK MIA2 NPB MED28 ISX APOA4 TCP1P3 KLHL27 GTPBP3 TAS1R1 ZNF268 TUFT1 CSNK1A1L CEP43 ANKRD36BP2 ADAM20 CDPF1
FAM43B GPR173 ASS1 NPW HCCAT5 PPP1R1C LOC344967 EFCAB12 COL6A3 IQCF2 THNSL2 ZC3HAV1L C11orf42 GPR78 MAP1LC3C SMAD6 SNRPEP4 LRRC55 LOC100131360 SLC16A8 DENND4B DEPDC4 PCDH17 LOC100129478 KLHL12
REEP1 CSMD2 GNG2 DHDH TMEM201 CIMAP3 TBKBP1 PRLHR CEACAM20 FKBP11 HIPK3 BCO2 LOC442293 FFAR1 NTS VAT1 HASPIN PERM1 RPS6KA2 MINAR2 TCP10L3 CDC42 SLC22A3 DEUP1 OTP
AQP2 NPAS3 TMEM191B LOC100272217 TPT1P13 SPR AGMO SLC6A3 ATP5PDP3 RUNX3 TSPYL2 SMARCA2 SYAP1 TTTY6B SLC18A2 LINC02693 RBBP8 LEF1 CIMAP1C LINC00467 PALM3 TEX26 C9orf50 PFN4 KBTBD13
IBA57 ACOX2 PDE4C DKFZP434F142 SIGLEC17P SPMIP3 SLC2A4RG SPRED3 CSAG4 SUMO3 GREB1L LINC01233 HTR2C ADAM29 WDR75 INO80B IL15RA AJAP1 ZNF735 PTDSS1 D2HGDH GALR2 NDOR1 C22orf42 DBF4B
CAND1 TMEM182 MAGED4B CDC16 THSD7B PMEL SMN2 MTMR9LP ECRG4 LOC729173 POFUT2 RNF128 MOB4 HERC3 LCE1D STAM2 CYP4F2 JAK3 SLC67A2 TOR1AIP2 MANF SPEF1 PSORS1C2 GJA10 ZNF812P
LRRIQ1 TLE6 C20orf144 SARNP NKRF KRTAP19-7 NOC4L LOC148709 GOLGA8CP AKAP7 ZCRB1 NHLH1 OR10P1 MNX1-AS1 DZIP3 FKBP4 GAD1 ATE1 ADGRD2 RNF175 WNK3 CST7 TMEM63C IL21R ASRGL1
SLC41A2 PDE6H HADH TSPAN19 EZR HCFC2 MRPS33 TMEM255A PEX16 PYY2 PLD6 GAL KCNJ4 NRROS DNAJB9 NUB1 ZDHHC1 ISYNA1 PRMT2 PICSAR THOC6 SENP8 NPAT DEFB129 PLCB3
AP3S2 PRSS56 OR11A1 ASIP NUDT21 CDC27 GALR1 KXD1 TMX4 ATMIN SPDYC TMBIM6 SPRR2C PSMD14 AQP7P1 ADH5 ZNF10 LOC284648 PMPCB ALMS1P1 PGBDF SDK2 PPY TMEM252 TRIM16
KRT78 TEX9 LMAN1 TAL2 PRKG1 RNF20 BRINP3 ZNF107 SULF1 TARM1 PPP1R11 LMAN1L WNT2B SSC4D CCPG1 CSNK1G3 CPAMD8 LHFPL5 EFHC1 ANXA2P3 SAXO6 ZNF718 ZNHIT2 PATE3 PSMA3-AS1
PIH1D2 FAIM PPBPP1 OR4P4 PP14571 ELAPOR1 GPR176 SETSIP PTP4A1 FUCA1 HAUS2 WDR93 C1GALT1C1 UBFD1 PI3 EID1 C19orf25 LRRC46 DUSP8P1 ADAM7 GPRASP1 LOC400099 NKX2-6 PDGFD TUBB2B
CTBP1-DT WEE1 ZNF215 SPDYE1 POMC PPP1R18 MGC70870 SSTR3 UTS2 RPA4 ETFBKMT ZAP70 PGAM1P5 N4BP1 FLJ22184 SLC25A47 DPYSL3 NFATC4 SLAMF8 TAS2R41 CLGN HYCC1 SCO1 CYP7A1 CSHL1
PNP NUDT11 FCN1 FANCL SSR2 PINLYP RALGPS2 CALY AHI1 SLC6A15 GRN TSPYL3 ZNF33B XCR1 PRSS58 EFHB TAS2R60 CIMAP1A ERH LOC100132977 GTPBP4 SIGLEC15 MPC2 AP1G1 DRD2
BMS1P4 ENO4 CCNO LINC00310 SPRR1B LCE6A KLB WNT4 ANKRD22 TLNRD1 HS3ST3A1 RFPL3S RBMY1A1 GRM2 GFPT1 LINC02875 LCN12 IGF2-AS TAGAP EEF1A1P32 NHERF2 PTPRN2 ZNF208 LOC554207 OSCP1
LFNG HMGB1P16 RAX DAPL1 CITED1 TRMT5 CFAP73 CLIC5 ZNF714 EOLA1-DT PLK3 KCNH4 PPP1R2B TBC1D10B EIF2AK2 GLRA3 DERL3 POM121B C21orf58 CMTR2 ROPN1L ZZZ3 TAF9B PARD6G-AS1 LBX2-AS1
RIIAD1 RPL17P50 MAP4K1 HPRT1 ACP3 PRB4 MAMLD1 NCCRP1 TM9SF4 GPC6 VAMP2 ACTC1 TRPV6 CTRB1 KIF21A LOC100128816 STX17-AS1 OXTR SPHK1 KDELR2 DNAJC24 ALDH9A1 ADAM6 ANOS1 PGM3
LOC401176 PHF6 DNAAF5 KRTAP2-4 BTN2A3P NUFIP1 CIROZ KMT2D NACA4P TMEM135 GML CBX1 KRTAP4-4 ZNF846 TMEM255B C2CD4A DACH2 PREPL TMEM106B BSCL2 LOC100507530 ZNF703 OR4D6 PIMREG GOLM1
ALPP LASP1 FITM2 WBP11 NEBL NXN LRRC37A3 EPHA5-AS1 MRE11 FAM89A CCDC74A DHFR MSI1 ETNK1 ATP5PB CLDN18 EMP2 RNMT RAB18 P2RY4 GAS8-AS1 ZYG11B ALK CA12 MIOX
CYB561 WT1-AS NPPB CASKIN1 TRIM71 PARVA LINC02913 KCNJ15 OR52N2 UNC119B TRIM29 GPR152 VDR KISS1 C16orf82 NDUFS5P2 GOLPH3 SDC1

Gene list: posterior hypothalamic area, right
